GO term: ribosomal small subunit binding
Species: Saccharomyces cerevisiae S288C
Database: Gene Ontology annotations
Description: Binding to a small ribosomal subunit.
Identifier: GO:0043024
Parent terms: is a ribosome binding
Aspect: molecular function
Evidence codes: IBA biological aspect of ancestor; IDA direct assay; IMP mutant phenotype; IPI physical interaction

Genes annotated directly (6):
- NAM7 (ATP-dependent RNA helicase NAM7): enables, IDA PMID:23801788
- RLI1 (Fe-S cluster-binding ribosome biosynthesis protein): enables, IBA
- SUI1 (translation initiation factor eIF1): enables, IDA PMID:12860115; IDA PMID:17434125; IDA PMID:19751744; IBA
- TIF11 (translation initiation complex factor eIF1A): enables, IDA PMID:12860115; IMP PMID:16193068; IDA PMID:16461768; IDA PMID:17434125
- TIF3 (Tif3p): enables, IDA PMID:23236192; IBA
- TMA22 (Tma22p): enables, IBA

Complexes and other annotated entities (1):
- MEX67-MTR2 mRNA nuclear export factor complex: enables, IPI PMID:22956913
